Organism: Homo sapiens
Source: Gene Ontology annotations
Aspect: molecular function
Evidence codes: IDA direct assay; IEA electronic annotation

Genes annotated directly (1):
- ENOSF1 (enolase superfamily member 1): enables, IDA PMID:24697329; IEA

GO term: L-fuconate dehydratase activity
Catalysis of the reaction: L-fuconate = 2-dehydro-3-deoxy-L-fuconate + H2O.
Identifier: GO:0050023
Synonyms: L-fuconate hydratase activity
Parent terms: is a hydro-lyase activity
